hsa-miR-615-3p
Homo sapiens, Harmonizome dataset TargetScan Predicted Nonconserved microRNA Targets

Link: http://www.targetscan.org/cgi-bin/targetscan/vert_70/targetscan.cgi?mirg=hsa-miR-615-3p
Set type: microRNA
Association: target gene-microRNA associations predicted using nonconserved miRNA seed sequences
Measurement: association by computational motif search

Genes (64):
LCOR TOMM7 FADS1 ZNF626 NUP62 FLT1 USP44 POLR3B GP5 ITSN1 FCMR LTBP3 ZFAND2A EYA2 GRAPL PRSS22 ST14 PRKCG APOB TFF3 FCHSD2 COL18A1 ACVRL1 IQCE THEM6
TMEM127 MAFA MYRF SYT15 LRRC4B EHMT1 KLF16 RARA HOXC6 SEMA4B PRRT2 SLC8A2 FAM219A AKT2 FBXO38 CELF2 C10orf67 CAMKK1 LMX1B PPM1F SZRD1 CCDC33 TAPT1 SEMA3G CLIP2
MAP7D2 RALBP1 SMDT1 JOSD1 NUTM2G B4GALT1 AZIN1 CBX6 NELFCD TRIM66 LOC728392 MAPK7 UCK2 NOL3
